Organism: Homo sapiens
Source: Gene Ontology annotations
Aspect: biological process
Evidence codes: IBA biological aspect of ancestor; IDA direct assay; IEA electronic annotation; IMP mutant phenotype; ISS sequence or structural similarity

Genes annotated directly (7):
- AURKB (aurora kinase B): involved in, IDA PMID:16103226; IEA
- RHOA (ras homolog family member A): involved in, IDA PMID:16103226
- SNX18 (sorting nexin 18): involved in, IMP PMID:22718350; IBA; IEA
- SNX33 (sorting nexin 33): involved in, IMP PMID:22718350; IBA; IEA
- SNX9 (sorting nexin 9): involved in, IMP PMID:22718350; IBA; IEA
- SPIRE1 (spire type actin nucleation factor 1): involved in, ISS; IBA
- SPIRE2 (spire type actin nucleation factor 2): involved in, ISS; IBA; IEA

Further genes annotated to more specific terms (1):
- PLK1 (polo like kinase 1)

GO term: cleavage furrow formation
Generation of the cleavage furrow, a shallow groove in the cell surface near the old metaphase plate that marks the site of cytokinesis. This process includes the recruitment and localized activation of signals such as RhoA at the site of the future furrow to ensure that furrowing initiates at the correct site in the cell.
Identifier: GO:0036089
Parent terms: is a cytokinetic process; is a plasma membrane invagination; part of cytoskeleton-dependent cytokinesis
Child terms with annotated genes: mitotic cleavage furrow formation (2)
